# histone H3K4me/H3K4me2/H3K4me3 demethylase activity (GO:0034647)

Organism: Mus musculus
Source: miEAA, GO Annotations indirect mature

microRNAs (17):
mmu-miR-1192 mmu-miR-129-5p mmu-miR-132-3p mmu-miR-136-5p mmu-miR-155-5p mmu-miR-188-5p mmu-miR-204-5p mmu-miR-211-5p mmu-miR-24-3p mmu-miR-26a-5p mmu-miR-340-5p mmu-miR-34b-5p mmu-miR-466d-5p mmu-miR-466i-5p mmu-miR-466k mmu-miR-466l-5p mmu-miR-495-3p
